GO0004712 protein serine threonine tyrosine kinase activity
Mus musculus, miEAA, miRWalk GO mature

microRNAs (15):
- mmu-miR-136-5p
- mmu-miR-503-5p
- mmu-miR-340-5p
- mmu-miR-362-5p
- mmu-miR-190a-5p
- mmu-miR-34b-5p
- mmu-miR-297a-5p
- mmu-miR-199b-3p
- mmu-miR-181a-5p
- mmu-miR-124-3p
- mmu-miR-455-3p
- mmu-miR-26a-5p
- mmu-miR-324-3p
- mmu-miR-758-3p
- mmu-miR-15a-5p
